Gene set: Endothelial Cell Breast Human
Species: Homo sapiens
Database: Enrichr library CellMarker 2024
Set type: marker genes of a cell type
Resource: http://bio-bigdata.hrbmu.edu.cn/CellMarker/

Genes (10):
CD36, CDH5, CLEC14A, EMCN, IL3RA, MCAM, PECAM1, SERPINH1, VIM, VWF
